# decreased bone mineral density of femur

Organism: Mus musculus
Source: Mouse Genome Informatics, Mammalian Phenotype annotations of single-gene genotypes

reduction in the quantitative measurment value of mineral content of bone in the long bone of the thigh

Genes whose perturbation gives this phenotype (51):
- Abcb4 (ATP-binding cassette, sub-family B member 4): Abcb4<tm1Bor>/Abcb4<tm1Bor> PMID:23545228
- Ankrd11 (ankyrin repeat domain 11): Ankrd11<Yod>/Ankrd11<+> PMID:17986521
- Arhgap1 (Rho GTPase activating protein 1): Arhgap1<tm1Yizh>/Arhgap1<tm1Yizh> PMID:17227869
- Bmncr (bone marrow associated noncoding RNA): Bmncr<tm1.1Xhl>/Bmncr<tm1.1Xhl> PMID:30352426
- Ccn2 (cellular communication network factor 2): Ccn2<tm1Kml>/Ccn2<tm1Kml> PMID:12736220
- Chsy1 (chondroitin sulfate synthase 1): Chsy1<tm1Lex>/Chsy1<tm1Lex>
- Cisd2 (CDGSH iron sulfur domain 2): Cisd2<tm1Tfts>/Cisd2<tm1Tfts> PMID:19451219; Cisd2<tm1Tfts>/Cisd2<+> PMID:19451219
- Clec11a (C-type lectin domain family 11, member a): Clec11a<em1Sjm>/Clec11a<em1Sjm> PMID:27976999
- Col10a1 (collagen, type X, alpha 1): Col10a1<tm1Ksec>/Col10a1<tm1Ksec> PMID:22692895
- Cyp19a1 (cytochrome P450, family 19, subfamily a, polypeptide 1): Cyp19a1<tm1Toda>/Cyp19a1<tm1Toda> PMID:11162635
- Cyp27b1 (cytochrome P450, family 27, subfamily b, polypeptide 1): Cyp27b1<tm1Star>/Cyp27b1<tm1Star> PMID:11416036
- Ebf2 (early B cell factor 2): Ebf2<tm1.1Ggc>/Ebf2<tm1.1Ggc> PMID:16326388
- Esr1 (estrogen receptor 1 (alpha)): Esr1<tm1Ksk>/Esr1<tm1Ksk> PMID:10805804
- Fgfr3 (fibroblast growth factor receptor 3): Fgfr3<tm1.1Aomw>/Fgfr3<tm1.1Aomw> PMID:19086028; Fgfr3<tm1.1Aomw>/Fgfr3<+> PMID:19086028
- Fshr (follicle stimulating hormone receptor): Fshr<tm1Saco>/Fshr<tm1Saco> PMID:11089565
- Ghrhr (growth hormone releasing hormone receptor): Ghrhr<lit>/Ghrhr<lit>
- Gulo (gulonolactone (L-) oxidase): Gulo<sfx>/Gulo<sfx> PMID:11062347
- Ibsp (integrin binding sialoprotein): Ibsp<tm1Jeau>/Ibsp<tm1Jeau> PMID:18458111
- Il11 (interleukin 11): Il11<tm1Moto>/Il11<tm1Moto> PMID:36424386
- Inpp4b (inositol polyphosphate-4-phosphatase, type II): Inpp4b<tm1.1Jva>/Inpp4b<tm1.1Jva> PMID:21982707
- Irs1 (insulin receptor substrate 1): Irs1<tm1Tka>/Irs1<tm1Tka> PMID:10749573
- Itgb2 (integrin beta 2): Itgb2<tm2Bay>/Itgb2<tm2Bay> PMID:16172402
- Kl (klotho): Kl<kl>/Kl<kl> PMID:10430604; Kl<ecalc1>/Kl<ecalc1> PMID:25860694
- Lncpint (long non-protein coding RNA, Trp53 induced transcript): Lncpint<tm1Vlcg>/Lncpint<tm1Vlcg> PMID:25909911
- Lrp5 (low density lipoprotein receptor-related protein 5): Lrp5<Gt(OST164883)Lex>/Lrp5<Gt(OST164883)Lex> PMID:17147489
- M10.17.7Djba: M10.17.7Djba/M10.17.7Djba<+> PMID:14499351
- m2.8.6Djba: m2.8.6Djba/m2.8.6Djba<+> PMID:14499351
- m5.27.7Djba: m5.27.7Djba/m5.27.7Djba PMID:14499351
- M6.5.5Djba: M6.5.5Djba/M6.5.5Djba<+> PMID:14499351
- Mpzl3 (myelin protein zero-like 3): Mpzl3<rc>/Mpzl3<rc> PMID:24531688
- Ncoa1 (nuclear receptor coactivator 1): Ncoa1<tm1.1Hkaw>/Ncoa1<tm1.1Hkaw> PMID:15312245
- Notch2 (notch 2): Notch2<tm1.1Hhtg>/Notch2<tm1.1Hhtg> PMID:28856714
- Pappa (pregnancy-associated plasma protein A): Pappa<m1Btlr>/Pappa<m1Btlr>; Pappa<m1Btlr>/Pappa<m1Btlr> PMID:33905568
- Pax8 (paired box 8): Pax8<tm1Pgr>/Pax8<tm1Pgr> PMID:17932107
- Pbx4 (pre B cell leukemia homeobox 4): Pbx4<em2Hncs>/Pbx4<em2Hncs> PMID:38230761
- Phex (phosphate regulating endopeptidase homolog, X-linked): Phex<Ska1>/Phex<Ska1> PMID:12414538; Phex<Ska1>/Phex<+> PMID:12414538
- Phospho1 (phosphatase, orphan 1): Phospho1<m1Jlm>/Phospho1<m1Jlm> PMID:20684022
- Postn (periostin, osteoblast specific factor): Postn<tm1Sjc>/Postn<tm1Sjc> PMID:23505553
- Ppard (peroxisome proliferator activator receptor delta): Ppard<tm1Dsvg>/Ppard<tm1Dsvg> PMID:25279796
- Ppib (peptidylprolyl isomerase B): Ppib<Gt(RST139)Byg>/Ppib<Gt(RST139)Byg> PMID:24968150
- Prdm5 (PR domain containing 5): Prdm5<Gt(AV0702)Wtsi>/Prdm5<Gt(AV0702)Wtsi> PMID:22589746
- Runx2 (runt related transcription factor 2): Runx2<tm1Hkiy>/Runx2<tm1Hkiy> PMID:25244033
- Runx3 (runt related transcription factor 3): Runx3<tm1Yg>/Runx3<tm1Yg> PMID:25605327
- Slc24a3 (solute carrier family 24 (sodium/potassium/calcium exchanger), member 3): Slc24a3<em#Ebje>/Slc24a3<em#Ebje> PMID:28602864
- Slc39a13 (solute carrier family 39 (metal ion transporter), member 13): Slc39a13<tm1Thir>/Slc39a13<tm1Thir> PMID:18985159
- Snx10 (sorting nexin 10): Snx10<em1Ael>/Snx10<em1Ael> PMID:32278070; Snx10<em2Ael>/Snx10<em2Ael> PMID:32278070
- Tshr (thyroid stimulating hormone receptor): Tshr<hyt>/Tshr<hyt> PMID:17932107
- Twsg1 (twisted gastrulation BMP signaling modulator 1): Twsg1<tm1Nosa>/Twsg1<tm1Nosa> PMID:12665593
- Umod (uromodulin): Umod<urehr4>/Umod<urehr4> PMID:19692485
- Vdr (vitamin D (1,25-dihydroxyvitamin D3) receptor): Vdr<tm1Tyam>/Vdr<tm1Tyam> PMID:15998839
- Wdr4 (WD repeat domain 4): Wdr4<em1Bcgen>/Wdr4<em1Bcgen> PMID:39255038

Identifier: MP:0020010
Synonyms: decreased BMD of femur; decreased femur bone mineral density
Parent terms: is a decreased bone mineral density; is a abnormal bone mineral density of femur
